# alpha-1,4-glucan glucosyltransferase (UDP-glucose donor) activity

Organism: Sus scrofa
Source: Gene Ontology annotations
Aspect: molecular function
Evidence codes: IBA biological aspect of ancestor; IEA electronic annotation

Catalysis of the reaction: [(1->4)-alpha-D-glucosyl](n) + UDP-alpha-D-glucose = [(1->4)-alpha-D-glucosyl](n+1) + H+ + UDP.

Genes annotated directly (3):
- GYS1 (glycogen synthase 1): enables, IEA; IBA
- GYS2 (glycogen synthase 2): enables, IEA; IBA
- EPM2A (EPM2A glucan phosphatase, laforin): enables, IEA

Identifier: GO:0004373
Synonyms: glycogen (starch) synthetase activity; glyucogen (starch) synthase activity
Parent terms: is a alpha-1,4-glucan glucosyltransferase (NDP-glucose donor) activity; is a UDP-glucosyltransferase activity
